Organism: Mus musculus
Source: miEAA, miRTarBase mature

microRNAs (3):
mmu-miR-758-3p, mmu-miR-19b-3p, mmu-miR-425-5p

microRNA set: Adam23
